increased nuclear envelope SPB fenestra size
Schizosaccharomyces pombe, PomBase single-locus phenotype annotations

A abnormal nuclear envelope organization phenotype in which SPB fenestra in the nuclear envelope are larger than normal. SPB fenestra are the result of SPB extrusion.

Identifier: FYPO:0008124
Parent terms: is a abnormal nuclear envelope organization

Genes whose perturbation gives this phenotype (1):
- cmp7 (ESCRT III complex subunit): cmp7delta (deletion, microscopy) PMID:37783794
